GO term: stalled ribosome sensor activity
Species: Arabidopsis thaliana
Database: Gene Ontology annotations
Description: A molecule that recognizes stalled ribosomes and initiates a signaling response.
Identifier: GO:0170011
Parent terms: is a molecular sensor activity
Aspect: molecular function
Evidence codes: IBA biological aspect of ancestor

Genes annotated directly (2):
- AT3G58390 (Eukaryotic release factor 1 (eRF1) family protein): enables, IBA
- PEL1 (Eukaryotic release factor 1 (eRF1) family protein): enables, IBA
